histone H3K9 monomethyltransferase activity
Macaca mulatta, Gene Ontology annotations

Catalysis of the reaction: L-lysyl9-[histone H3] + S-adenosyl-L-methionine = H+ + N6-methyl-L-lysyl9-[histone H3] + S-adenosyl-L-homocysteine. This reaction is the addition of a methyl group to the unmethylated lysine residue at position 9 of histone H3, producing histone H3K9me.

Identifier: GO:0140948
Synonyms: histone H3K9 monomethylase activity; histone lysine N-monomethyltransferase activity (H3-K9 specific)
Parent terms: is a histone H3K9 methyltransferase activity
Aspect: molecular function
Evidence codes: IEA electronic annotation

Genes annotated directly: enables, IEA (4):
PRDM16, EHMT1, ASH1L, EHMT2
